Organism: Mus musculus
Source: Gene Ontology annotations
Aspect: molecular function
Evidence codes: IDA direct assay; IEA electronic annotation; IMP mutant phenotype; ISO sequence orthology

Genes annotated directly (4):
- Slc12a1 (solute carrier family 12, member 1): enables, IEA
- Slc12a6 (solute carrier family 12, member 6): enables, ISO
- Aqp1 (aquaporin 1): enables, IDA PMID:18665841
- Slc12a2 (solute carrier family 12, member 2): enables, IMP (occurs in astrocyte of the cerebral cortex; occurs in cerebral cortex; part of cellular response to potassium ion) PMID:11940530; IEA

Further genes annotated to more specific terms (157):
Kcnf1, Kcnk16, Trpm5, Grik5, Lrrc38, Kcne3, Kcnj11, Kcnk1, Kcnma1, Abcc8, Slc24a5, Kcns1, Kcnk6, Kcna7, Slc12a5, Kcnj8, Kcnj4, Kcnj1, Kcnh4, Slc12a9, Slc9a6, Atp1b2, Snap25, Pkd2, Atp1a1,
Kcns3, Slc9a8, Grik1, Kcnh7, Ghitm, Kcnj16, Slc17a6, Tmem38a, Kcnh1, Kcnn2, Letm1, Slc9a3, Atp12a, Kcnc2, Kcnmb1, Cpox, Slc12a3, Kcnu1, Scn2b, Hcn4, Atp1a4, Kcnh3, Kcnn4, Mcoln3, Atp1a2,
Slc12a4, Kcna2, Kcnn1, Kcnd1, Kcnk4, Kcnab2, Kcnc4, Tmem38b, Cnga2, Grik3, Kcnk7, Lrrc26, Kcnk3, Slc9a9, Tmem43, Gria2, Kcnmb2, Slc9a4, Kcnh5, Kcng2, Mcoln1, Kcnc1, Kcnc3, Atp4b, Kcnn3,
Atp4a, Kcns2, Slc12a8, Kcnab3, Kcna5, Kcnd3, Kcnk18, Kcnmb4, Kcnab1, Kcng3, Kcng4, Lrrc52, Kcnh2, Kcng1, Slc9d1, Atp1b3, Kcne1, Slc9c1, Slc9a7, Kcnq2, Kcnq3, Kcnh6, Kcnq5, Slc9a5, Atp1b1,
Kcnj12, Hcn1, Slc24a1, Kcnb2, Kcnmb3, Slc24a3, Kcnj9, Grik2, Kcnd2, Lrrc55, Slc9a1, Kcnk2, Kcna6, Tmem175, Kcnq1, Kcne2, Fxyd4, Ccdc51, Kcnv1, Kcna10, Kcnj5, Kcne5, Kcna1, Kcnk5, Slc24a2,
Kcnb1, Kcnv2, Pkd2l1, Kcnh8, Kcne4, Kcnj10, P2rx7, Kcnk13, Kcnk9, Kcnt2, Kcnk10, Kcnj3, Grik4, Slc24a4, Kcnj2, Atp1a3, Hcn2, Kcnip2, Kcnt1, Kcnq4, Kcnj13, Slc17a7, Kcnk12, Kcnj15, Abcc9,
Slc9a2, Kcnj14, Kcnj6, Slc12a7, Kcna4, Kcna3, Hcn3

GO term: potassium ion transmembrane transporter activity
Enables the transfer of potassium ions (K+) from one side of a membrane to the other.
Identifier: GO:0015079
Synonyms: potassium transporter activity
Parent terms: is a metal ion transmembrane transporter activity
Child terms with annotated genes: potassium channel activity (121); P-type potassium transmembrane transporter activity (11); potassium:sodium symporter activity (3); potassium:chloride symporter activity (9); solute:potassium antiporter activity (20)
